# Glutaryl-CoA dehydrogenase deficiency ORPHA:25

Organism: Homo sapiens
Source: Enrichr library Orphanet Augmented 2021
Set type: genes associated with a disease
Resource: http://www.orphadata.org/

Genes (101):
APEH, APRT, ARMC6, BABAM1, BCKDHA, BCS1L, CCDC22, CDPF1, CLPP, CTU2, CXXC1, DCPS, DCXR, DDT, DDX28, DDX39A, DDX49, DHPS, DPH2, DRG2, DUS3L, ECSIT, EEFSEC, EIF3G, ELP5,
ELP6, EMC9, EXOSC5, FAM174C, FARSA, FASTKD4, FPGS, GALK1, GCDH, HAUS7, HGH1, HMBS, HSD17B10, IDH3B, IFRD2, IMP4, JMJD4, KDM8, LSM7, MCRS1, MIIP, MPV17L2, MRM1, MRM3, MRPL11,
MRPL12, MRPL16, MRPL2, MRPL38, MRPL4, MRPL54, MRPS12, MTFP1, MTG1, NDUFA11, NDUFV1, NOC4L, NR2C2AP, NSUN5, NTHL1, NTMT1, NUBP2, NUDT16L1, OGFOD2, PAM16, PEX16, PIH1D1, PMPCA, PPAN, PQBP1,
PRPF31, QTRT1, RFXANK, RPP25L, RRP9, SARS2, SIVA1, SLC25A38, SLX9, SNRNP25, SPOUT1, TARBP2, TBL3, THAP7, TIMM10, TIMM13, TIMM44, TMEM161A, TRAPPC6A, TRMT1, TRMT2A, TUFM, TUT1, WDR18, YJU2,
ZNF593
